Organism: Homo sapiens
Source: GenCC gene-disease validity submissions

Genes (1):
- GJB6 (gap junction protein beta 6): moderate (autosomal dominant, Ambry Genetics); definitive (autosomal dominant, ClinGen) PMID:10471490 PMID:11017065; strong (autosomal dominant, Genomics England PanelApp); strong (autosomal dominant, Labcorp Genetics (formerly Invitae)) PMID:8752831 PMID:11017065; 3 more

Disease: Clouston syndrome
Identifier: MONDO:0007510
